GO term: positive regulation of thyroid hormone receptor signaling pathway
Species: Sus scrofa
Database: Gene Ontology annotations
Description: Any process that increases the frequency, rate or extent of thyroid hormone mediated signaling pathway.
Identifier: GO:0002157
Synonyms: positive regulation of thyroid hormone mediated signaling pathway; positive regulation of thyroid hormone mediated signalling pathway
Parent terms: is a regulation of thyroid hormone receptor signaling pathway; is a positive regulation of intracellular signal transduction
Regulates: positively regulates thyroid hormone receptor signaling pathway
Aspect: biological process
Evidence codes: IEA electronic annotation

Genes annotated directly (1):
- RXRA (retinoid X receptor alpha): involved in, IEA
